Organism: Homo sapiens
Source: Harmonizome dataset Reactome Pathways 2024
Set type: pathway
Association: protein-pathway associations from curated pathways
Measurement: association by literature curation

Genes (97):
- ACTB (actin beta)
- AP3M1 (adaptor related protein complex 3 subunit mu 1)
- ARFGEF2 (ARF guanine nucleotide exchange factor 2)
- ARL2 (ARF like GTPase 2)
- CCNE1 (cyclin E1)
- CCNE2 (cyclin E2)
- CCT2 (chaperonin containing TCP1 subunit 2)
- CCT3 (chaperonin containing TCP1 subunit 3)
- CCT4 (chaperonin containing TCP1 subunit 4)
- CCT5 (chaperonin containing TCP1 subunit 5)
- CCT6A (chaperonin containing TCP1 subunit 6A)
- CCT6B (chaperonin containing TCP1 subunit 6B)
- CCT7 (chaperonin containing TCP1 subunit 7)
- CCT8 (chaperonin containing TCP1 subunit 8)
- CSNK2A1 (casein kinase 2 alpha 1)
- CSNK2A2 (casein kinase 2 alpha 2)
- CSNK2B (casein kinase 2 beta)
- DCAF7 (DDB1 and CUL4 associated factor 7)
- FBXL3 (F-box and leucine rich repeat protein 3)
- FBXL5 (F-box and leucine rich repeat protein 5)
- FBXO4 (F-box protein 4)
- FBXO6 (F-box protein 6)
- FBXW10 (F-box and WD repeat domain containing 10)
- FBXW2 (F-box and WD repeat domain containing 2)
- FBXW4 (F-box and WD repeat domain containing 4)
- FBXW5 (F-box and WD repeat domain containing 5)
- FBXW7 (F-box and WD repeat domain containing 7)
- FBXW9 (F-box and WD repeat domain containing 9)
- FKBP9 (FKBP prolyl isomerase 9)
- GAPDHS (glyceraldehyde-3-phosphate dehydrogenase, spermatogenic)
- GBA1 (glucosylceramidase beta 1)
- GNA11 (G protein subunit alpha 11)
- GNA14 (G protein subunit alpha 14)
- GNA15 (G protein subunit alpha 15)
- GNAQ (G protein subunit alpha q)
- GNB1 (G protein subunit beta 1)
- GNB2 (G protein subunit beta 2)
- GNB3 (G protein subunit beta 3)
- GNB4 (G protein subunit beta 4)
- GNB5 (G protein subunit beta 5)
- GNG10 (G protein subunit gamma 10)
- GNG11 (G protein subunit gamma 11)
- GNG12 (G protein subunit gamma 12)
- GNG13 (G protein subunit gamma 13)
- GNG2 (G protein subunit gamma 2)
- GNG3 (G protein subunit gamma 3)
- GNG4 (G protein subunit gamma 4)
- GNG5 (G protein subunit gamma 5)
- GNG7 (G protein subunit gamma 7)
- GNG8 (G protein subunit gamma 8)
- GNGT1 (G protein subunit gamma transducin 1)
- GNGT2 (G protein subunit gamma transducin 2)
- HDAC3 (histone deacetylase 3)
- KIF13A (kinesin family member 13A)
- KIFC3 (kinesin family member C3)
- LONP2 (lon peptidase 2, peroxisomal)
- NOP56 (NOP56 ribonucleoprotein)
- PDCL (phosducin like)
- PFDN1 (prefoldin subunit 1)
- PFDN2 (prefoldin subunit 2)
- PFDN4 (prefoldin subunit 4)
- PFDN5 (prefoldin subunit 5)
- PFDN6 (prefoldin subunit 6)
- RGS11 (regulator of G protein signaling 11)
- RGS6 (regulator of G protein signaling 6)
- RGS7 (regulator of G protein signaling 7)
- RGS9 (regulator of G protein signaling 9)
- SKIC2 (SKI2 subunit of superkiller complex)
- SPHK1 (sphingosine kinase 1)
- STAT3 (signal transducer and activator of transcription 3)
- TBCA (tubulin folding cofactor A)
- TBCB (tubulin folding cofactor B)
- TBCC (tubulin folding cofactor C)
- TBCD (tubulin folding cofactor D)
- TBCE (tubulin folding cofactor E)
- TCP1 (t-complex 1)
- TP53 (tumor protein p53)
- TUBA1A (tubulin alpha 1a)
- TUBA1B (tubulin alpha 1b)
- TUBA1C (tubulin alpha 1c)
- TUBA3C (tubulin alpha 3c)
- TUBA3E (tubulin alpha 3e)
- TUBA4A (tubulin alpha 4a)
- TUBA4B (tubulin alpha 4b)
- TUBA8 (tubulin alpha 8)
- TUBAL3 (tubulin alpha like 3)
- TUBB1 (tubulin beta 1 class VI)
- TUBB2A (tubulin beta 2A class IIa)
- TUBB2B (tubulin beta 2B class IIb)
- TUBB3 (tubulin beta 3 class III)
- TUBB4A (tubulin beta 4A class IVa)
- TUBB4B (tubulin beta 4B class IVb)
- TUBB6 (tubulin beta 6 class V)
- USP11 (ubiquitin specific peptidase 11)
- VBP1 (VHL binding protein 1)
- WRAP53 (WD repeat containing antisense to TP53)
- XRN2 (5'-3' exoribonuclease 2)

Gene list: Protein folding
The process of assisting in the covalent and noncovalent assembly of single chain polypeptides or multisubunit complexes into the correct tertiary structure. (Gene Ontology, GO_0006457)
Link: https://reactome.org/PathwayBrowser/#/R-HSA-391251
